Organism: Sus scrofa
Source: Gene Ontology annotations
Aspect: cellular component
Evidence codes: IBA biological aspect of ancestor; IEA electronic annotation

Genes annotated directly (1):
- F5 (coagulation factor V): is active in, IBA | located in, IEA

Genes annotated directly: located in, IEA (11):
SERPINE2, TREML1, VAMP7, MMRN1, STXBP3, SERPINA5, SPARC, FGG, F8, STXBP1, THBS1

Further genes annotated to more specific terms (2):
SELP SNCA

GO term: platelet alpha granule
A secretory organelle found in blood platelets, which is unique in that it exhibits further compartmentalization and acquires its protein content via two distinct mechanisms: (1) biosynthesis predominantly at the megakaryocyte (MK) level (with some vestigial platelet synthesis) (e.g. platelet factor 4) and (2) endocytosis and pinocytosis at both the MK and circulating platelet levels (e.g. fibrinogen (Fg) and IgG).
Identifier: GO:0031091
Synonyms: platelet alpha-granule
Parent terms: is a secretory granule
Child terms with annotated genes: platelet alpha granule membrane (3)
